Gene-disease associations from all sources, text mining included, DisGeNET
Organism: Homo sapiens
Each line gives the genes, then the name.

PSCA -> Invasive micropapillary carcinoma of breast
STAT4, NDRG1, NTS -> Invasive non-typhoidal salmonellosis
GYG1, JUP, MYL2, MYL3 -> Inverted T wave
TP53, FGFR3 -> Inverted urothelial papilloma
PPARA -> Involucrum
TPO, DUOX2 -> Iodide organification defect
SLC5A5, TG, SLC26A4, TPO, IYD -> Iodide transport defect
CNBP -> Iridescent posterior subcapsular cataract
FBN1, CPAMD8, CHRDL1, ADAMTS17 -> Iridodonesis
ACTB, ACTG1, SLC9A6, ASPM -> Iris Coloboma with Ptosis, Hypertelorism, and Mental Retardation
TYR, TYRP1 -> Iris Diseases
S100A1, S100B -> Iris Neoplasms
ACTA2, ACTB -> Iris flocculi
GPR143 -> Iris hyperpigmentation
LOXL1 -> Iris hypoperfusion
TYR, CPAMD8, CHRDL1 -> Iris transillumination defect
NOD2, HLA-DRB1, NDEL1, RBM45 -> Iritis
FTH1, SLC40A1 -> Iron Overload, Autosomal Dominant
DDX3X, PLA2G6, PANK2 -> Iron accumulation in brain
PLA2G6, KMT2B, FA2H -> Iron accumulation in globus pallidus
TBCE, KMT2B, WDR45 -> Iron accumulation in substantia nigra
DMRT1, SLC11A2, TFRC, CHMP2B -> Iron deficiency anemia in children
EPAS1, TCOF1 -> Iron deficiency anemia secondary to chronic blood loss
HGF, RXFP1 -> Irradiation cystitis
COMT -> Irrational thoughts
PLA2G15, ACSS2, ACCS -> Irreducible ventral hernia
COL10A1, UFSP2, TRPV4 -> Irregular acetabular roof
MECP2 -> Irregular breathing
COL9A1, ADAMTSL2, UFSP2, RNU4ATAC -> Irregular capital femoral epiphysis
COMP, EIF2AK3, GNPTAB -> Irregular carpal bones
COL9A1, COL11A1 -> Irregular distal femoral epiphysis
CDC6, COL2A1, RNU4ATAC -> Irregular femoral epiphysis
MTOR -> Irregular hyperpigmentation of back
FLNA, MAP3K7 -> Irregular metacarpals
MTMR2 -> Irregular myelin loops
SRP54, SBDS, DNAJC21 -> Irregular ossification at anterior rib ends
PTCH1, PTCH2, SUFU -> Irregular ossification of hand bones
COL11A1 -> Irregular proximal tibial epiphyses
MMP13, POLR3A -> Irregular sclerotic endplates
GPX4 -> Irregular tarsal bones
